microRNA set: positive regulation of glial cell apoptotic process (GO:0034352)
Species: Rattus norvegicus
Database: miEAA, GO Annotations indirect mature

microRNAs (1):
rno-miR-350
